Organism: Canis lupus familiaris
Source: Gene Ontology annotations
Aspect: biological process
Evidence codes: IEA electronic annotation

Genes annotated directly (2):
- ABCG8 (ATP binding cassette subfamily G member 8): involved in, IEA
- ABCG5 (ATP binding cassette subfamily G member 5): involved in, IEA

GO term: negative regulation of intestinal phytosterol absorption
Any process that stops, prevents, or reduces the frequency, rate or extent of the directed movement of phytosterols into the blood by absorption from the small intestine.
Identifier: GO:0010949
Parent terms: is a negative regulation of intestinal lipid absorption
Regulates: negatively regulates intestinal phytosterol absorption
